Organism: Drosophila melanogaster
Source: Alliance of Genome Resources curated wild-type expression

Genes expressed here (3):
- sca (scabrous): (pupal stage, in situ reporter) PMID:10409503
- sens (senseless): (embryonic stage 12, RNA in situ) PMID:10975525; (embryonic stage 11, RNA in situ) PMID:10975525
- nerfin-1 (nervous fingers 1): (embryonic stage 14, RNA in situ) PMID:11025227; (embryonic stage 11, RNA in situ) PMID:11025227; 2 more

Structure: external sensory organ precursor cell I
First-order precursor cell: mother of all the clonally related cells of an external sensory organ.
Identifier: FBbt:00005165
Synonyms: external sensory organ sensory mother cell
Parent terms: is a sensory mother cell; is a external sensory organ precursor cell
Child terms with annotated genes: dorsocentral bristle sensory mother cell (1)
